Organism: Drosophila melanogaster
Source: FlyEnrichr library GO Molecular Function 2018
Set type: genes annotated to a Gene Ontology molecular function

Genes (9):
CG33296, CG31904, CG13795, blot, CG13794, Gat, CG13796, CG13793, VGAT

Set: gamma-aminobutyric acid transmembrane transporter activity (GO:0015185)
